# TSC1-TSC2 complex

Organism: Xenopus laevis
Source: Gene Ontology annotations
Aspect: cellular component
Evidence codes: IEA electronic annotation

A protein complex consisting of at least tumerin and hamartin; its formation may regulate hamartin homomultimer formation. The complex acts as a GTPase activating protein (GAP) for the small GTPase (Rheb), and inhibits the TOR signaling pathway.

Genes annotated directly (1):
- tsc2.L (TSC complex subunit 2 L homeolog): part of, IEA

Identifier: GO:0033596
Synonyms: tuberin-hamartin complex; tuberous sclerosis complex
Parent terms: is a protein-containing complex; part of cytosol
